# establishment of meiotic spindle localization

Organism: Macaca mulatta
Source: Gene Ontology annotations
Aspect: biological process
Evidence codes: IBA biological aspect of ancestor; IEA electronic annotation

The cell cycle process in which the directed movement of the meiotic spindle to a specific location in the cell occurs.

Genes annotated directly (2):
- SPIRE1 (spire type actin nucleation factor 1): involved in, IEA; IBA
- SPIRE2 (spire type actin nucleation factor 2): involved in, IBA; IEA

Further genes annotated to more specific terms (4):
SKA1, MOS, SKA2, SKA3

Identifier: GO:0051295
Synonyms: establishment of meiotic spindle localisation; meiotic spindle positioning; spindle positioning involved in meiotic cell cycle
Parent terms: is a establishment of spindle localization; is a meiotic cell cycle process
Child terms with annotated genes: establishment of meiotic spindle orientation (4)
